Disease: rhizomelic chondrodysplasia punctata type 3
Species: Danio rerio
Database: Alliance of Genome Resources disease annotations
Description: A rhizomelic chondrodysplasia punctata that has material basis in autosomal recessive inheritance of homozygous or compound heterozygous mutation in the AGPS gene on chromosome 2q31.2.
Identifier: DOID:0110853
Synonyms: AGPS deficiency; AGPS-RELATED CONDITION; alkyldihydroxyacetonephosphate synthase deficiency; alkylglycerone-phosphate synthase deficiency; RCDP3
Parent terms: is a rhizomelic chondrodysplasia punctata
Evidence codes: IEA electronic annotation

Associated genes (1):
- agps (alkylglycerone phosphate synthase): implicated via orthology, IEA based on AGPS (Hsa), Agps (Mmu)
